# negative chemotaxis

Organism: Macaca mulatta
Source: Gene Ontology annotations
Aspect: biological process
Evidence codes: IBA biological aspect of ancestor; IEA electronic annotation

The directed movement of a motile cell or organism towards a lower concentration of a chemical.

Genes annotated directly (3):
- SLIT3 (slit guidance ligand 3): involved in, IBA; IEA
- SLIT1 (slit guidance ligand 1): involved in, IEA; IBA
- SLIT2 (slit guidance ligand 2): involved in, IEA; IBA

Genes annotated directly: involved in, IEA (15):
SEMA6C SEMA6B SEMA6A SEMA6D RHOA ITGAV PDGFA ITGB3 PLXNA4 SEMA5A APOA1 NRG1 NRG3 SEMA5B PLXNA3

Genes annotated directly: involved in, IBA (14):
- SEMA4A (semaphorin 4A)
- SEMA3E (semaphorin 3E)
- SEMA3F (semaphorin 3F)
- SEMA3D (semaphorin 3D)
- SEMA3A (semaphorin 3A)
- SEMA3B (semaphorin 3B)
- SEMA4G (semaphorin 4G)
- SEMA4D (semaphorin 4D)
- SEMA4B (semaphorin 4B)
- SEMA3G (semaphorin 3G)
- SEMA4C (semaphorin 4C)
- SEMA7A (semaphorin 7A)
- SEMA3C (semaphorin 3C)
- SEMA4F (ssemaphorin 4F)

Further genes annotated to more specific terms (4):
WNT5A, UNC5C, ROBO1, NTN1

Identifier: GO:0050919
Synonyms: chemoaversion; chemorepulsion
Parent terms: is a chemotaxis
Child terms with annotated genes: chemorepulsion involved in postnatal olfactory bulb interneuron migration (2); chemorepulsion of axon (3)
